Gene set: Amoxapine
Species: Homo sapiens
Database: Harmonizome dataset HMDB Metabolites of Enzymes
Description: A dibenzooxazepine compound having a chloro substituent at the 2-position and a piperazin-1-yl group at the 11-position. (Chemical Entities of Biological Interest Ontology, CHEBI_2675)
Link: http://www.hmdb.ca/metabolites/HMDB14683
Set type: metabolite
Association: protein-metabolite associations by manual literature curation
Measurement: association by literature curation

Genes (9):
- ADRA1A (adrenoceptor alpha 1A)
- ADRA2A (adrenoceptor alpha 2A)
- CHRM1 (cholinergic receptor muscarinic 1)
- CYP2D6 (cytochrome P450 family 2 subfamily D member 6 (gene/pseudogene))
- DRD1 (dopamine receptor D1)
- DRD2 (dopamine receptor D2)
- GABRA1 (gamma-aminobutyric acid type A receptor subunit alpha1)
- SLC6A2 (solute carrier family 6 member 2)
- SLC6A4 (solute carrier family 6 member 4)
